Organism: Drosophila melanogaster
Source: Alliance of Genome Resources disease annotations
Evidence codes: IEA electronic annotation

Associated genes (1):
- Snr1 (Snf5-related 1): marker via orthology, IEA based on SMARCB1 (Hsa)

Disease: sinonasal undifferentiated carcinoma
A nasal cavity carcinoma that arises from the sinonasal tract and that is characterized by the presence of small to medium size malignant cells.
Identifier: DOID:0080799
Parent terms: is a paranasal sinus cancer; is a nasal cavity carcinoma
